WAY-384692
Homo sapiens, Probes & Drugs

Targets (5):
- AMPC: biochemical pActivity 6.05
- MAPT (microtubule associated protein tau): biochemical pActivity 5.5
- NPC1 (NPC intracellular cholesterol transporter 1): biochemical pActivity 5.25
- RAB9A (RAB9A, member RAS oncogene family): biochemical pActivity 5.45
- SMN1 (survival of motor neuron 1, telomeric): biochemical pActivity 4.45
